Organism: Aspergillus nidulans FGSC A4
Source: Gene Ontology annotations
Aspect: molecular function
Evidence codes: IBA biological aspect of ancestor; IEA electronic annotation

Genes annotated directly (3):
- rcoA (protein rcoA): enables, IEA
- ANIA_03178 (protein sds3): enables, IBA
- ANIA_01453 (protein depA): enables, IBA

GO term: histone deacetylase binding
Binding to histone deacetylase.
Identifier: GO:0042826
Parent terms: is a enzyme binding
